# phospholipid:diacylglycerol acyltransferase activity

Organism: Macaca mulatta
Source: Gene Ontology annotations
Aspect: molecular function
Evidence codes: IEA electronic annotation

Catalysis of the reaction: a glycerophospholipid + a 1,2-diacyl-sn-glycerol = a monoacylglycerophospholipid + a triacyl-sn-glycerol.

Genes annotated directly (1):
- TMEM68 (transmembrane protein 68): enables, IEA

Identifier: GO:0046027
Parent terms: is a acyltransferase activity, transferring groups other than amino-acyl groups
